Organism: Homo sapiens
Source: Harmonizome

## PMC3184062__F9
Scheme for poly(I:C)-induced apoptotic signaling pathway in high TLR3-expressing NB cells (left panel), but not low TLR3-expressing NB cells (right panel) (Pathway Figure Optical Character Recognition, )
Genes: HP, IRF3, TLR3

## PMC2949446__F1
Luteolin and gefitinib regulation of EGF Signaling Pathway and Cell Cycle Pathway genes in PC-3 human prostate cancer cells (Pathway Figure Optical Character Recognition, )
Genes: EGF, ELK1, GRB2, HRAS, SRF

## PMC2838378__F1
Simplified schematic of the IgE receptor (FcERI) signaling pathway (Pathway Figure Optical Character Recognition, )
Genes: FYN, GRB2, LAT, LAT2, LYN, SYK

## PMC2933688__F3
EGFR signaling and NHEJ (Pathway Figure Optical Character Recognition, )
Genes: EGF, EGFR, PDK1, PTEN, TGFA

## PMC3229969__F2
Roles of FGF signaling in stem cell self-renewal, senescence and aging (Pathway Figure Optical Character Recognition, )
Genes: FRS2, GAB1, GRB2, MDM2, PDK1

## PMC2867412__F2
Proposed role for AMPK in the kidney in coupling catabolic pathways requiring ATP hydrolysis (primarily sodium transport) with metabolic pathways leading to ATP synthesis (primarily fatty acid and glucose oxidation) (Pathway Figure Optical Character Recognition, )
Genes: CFTR, EEF2, MTOR

## PMC2242712__F1
Phenolic lipid synthesis in A (Pathway Figure Optical Character Recognition, )
Genes: AR, ARSA, ARSB, ARSD, C2

## PMC2885902__F2
Mitochondrial biochemical pathways that are involved in KATP-independent GSIS (Pathway Figure Optical Character Recognition, )
Genes: CIC, FAS, ME1, PC

## PMC3055312__F1
Signaling pathways regulating GSK3 and functions of GSK3 related to mood regulation (Pathway Figure Optical Character Recognition, )
Genes: BDNF, DISC1, LRP5, LRP6, PDK1, TF

## PMC2279300__F6
Chlamydial Entry Involves TARP Binding of Guanine Nucleotide Exchange Factors (Pathway Figure Optical Character Recognition, )
Genes: ABI1, EPS8, SOS1, VAV2

## PMC2745765__F3
Linking the MGI and MouseCyc databases (Pathway Figure Optical Character Recognition, )
Genes: GAL, GALE, GALT, KL

## PMC3086210__F9
NH2-terminal Propeptide of Type I Procollagen Acts Intracellularly to Modulate Cell Function (Pathway Figure Optical Character Recognition, )
Genes: SMAD3, SMAD4, TGFBR1

## PMC2576041__F9
The role of the IGF-1/phosphatidylinositol 3-kinase (PI3K)/Akt pathway and atrogin-1 and MuRF-1 in SI-induced atrophy and in the amelioration of atrophy by high-load isometric contractions (Pathway Figure Optical Character Recognition, )
Genes: IRS1, MTOR, SI

## PMC2679364__F6
OVARIAN CANCER (Pathway Figure Optical Character Recognition, )
Genes: BRAF, KRAS, TP53

## PMC1307592__F2
Some of the negative feedback mechanisms discussed at the meeting (Pathway Figure Optical Character Recognition, )
Genes: EGFR, GAB1, GRB2

## PMC3074487__F8
Migration of FGF7-stimulated epithelial cells and VEGF-A-stimulated HUVECs depends on EGFR transactivation by ADAM17 (Pathway Figure Optical Character Recognition, )
Genes: ADAM17, EGF, EGFR, SRC

## PMC2634812__F5
Schematic of counterbalancing and dose-dependent regulatory forces that act on T-cell precursors through the ETP and DN2 stages (Pathway Figure Optical Character Recognition, )
Genes: GATA3, ID2, NOTCH1, PAX5, SPIB

## PMC2771222__F1
Recent reports have suggested that the Hedgehog (Hh) pathway is activated in lesional psoriatic skin (; ; ; ), and that pharmacological inhibition of this pathway using cyclopamine may lead to rapid resolution of the disease (; ; ) (Pathway Figure Optical Character Recognition, )
Genes: GLI1, HHIP, SMO

## PMC140731__F6
Human replication protein Cdc6 prevents mitosis through a checkpoint mechanism that implicates Chk1 (Pathway Figure Optical Character Recognition, )
Genes: ATR, CDK1, CDT1

## PMC2361211__F2
Overview of signal transduction pathways and role of selective inhibitors (Pathway Figure Optical Character Recognition, )
Genes: EGF, MTOR, PTEN, TGFA

## PMC3247287__F8
Profiling Insulin Like Factor 3 (INSL3) Signaling in Human Osteoblasts (Pathway Figure Optical Character Recognition, )
Genes: PLCB3, RXFP2, SRC

## PMC3133824__F1
Cytonuclear signaling pathways in MSNs (Pathway Figure Optical Character Recognition, )
Genes: ELK1, MSN, RASGRF1, SRF

## PMC1940051__F2
TGFB signaling pathway (Pathway Figure Optical Character Recognition, )
Genes: HGF, SMAD2, SMAD3, SMAD4, TGFBR1, TGFBR2

## PMC3092918__F1
Metabolic network used for metabolic flux analysis (Pathway Figure Optical Character Recognition, )
Genes: CIT, GAL, GLCE, MAL, MET, TYR

## PMC3039931__F3
Inhibitory pathways in innate cells utilizing ITIM or "inhibitory" ITAM signaling pathways (Pathway Figure Optical Character Recognition, )
Genes: NASP, SIRPA, SYK, TEC

## PMC2763495__F4
AMPK-p53 pathway in metabolic adaptation (Pathway Figure Optical Character Recognition, )
Genes: CPT1C, SCO2, TIGAR

## PMC1522081__F7
Involvement of MACF1 in the Wnt/Beta-catenin signaling pathway (Pathway Figure Optical Character Recognition, )
Genes: APC, CAT, GSK3B, LRP6, MACF1

## PMC3115268__F2
A sketch of components involved in HRT-mediated resistance signaling pathway (Pathway Figure Optical Character Recognition, )
Genes: COP1, CP, CRY2

## PMC3245622__F1
PI3K/Akt signaling pathway is involved in several human cancers (Pathway Figure Optical Character Recognition, )
Genes: BAD, MTOR, PTEN

## PMC2872497__F4
Epigenetically reprogramming metastatic tumor cells with an embryonic microenvironment (Pathway Figure Optical Character Recognition, )
Genes: NODAL, SMAD2, SMAD3, SMAD4


Collection: PFOCR Pathway Figure Associations 2023
